Organism: Homo sapiens
Source: Enrichr library Rummagene transcription factors
Set type: gene sets mined from supplementary tables of open-access papers
Resource: https://rummagene.com/

Genes (400):
ADD3, ANKS1A, NFE2, PDE4B, SPI1, PROM1, LAPTM4A, LCP1, UBAC2, SMAP2, GMFG, NFATC1, BSPRY, FOXO3, DAD1, CDCA4, RBPJ, MXD1, CCDC69, RHOG, BICD2, RIPOR2, HECW2, PTPRE, ANP32A,
TCF7L2, IQSEC1, PTPN6, ATXN7L1, RNF149, MAP2K3, GLIPR2, RAMP1, ZNF445, STARD8, ANTXR2, MTIF3, ARHGAP9, WBP4, RNF44, CCDC57, ZNRF1, AGO2, IRF2BP2, ANKRD28, CACNA2D4, GAS7, ADGRG3, SSBP4, LPIN2,
ZBED4, FAM117A, SLX4IP, RPTOR, RASA3, SH3BP2, HIP1, BAALC, GSG1, SPRY2, HDAC7, PTGER4, PKM, DHX34, GGT1, FUT4, GPR132, MACF1, INPP5A, TDRD9, OGDH, P2RX1, CLEC5A, LCP2, GGTLC3,
GNA15, RAB27A, DOCK8, ST3GAL1, SMIM3, LRRC37B, NCK2, TKT, PECAM1, MEF2C, LRRC37A, PNRC1, TNK2, MEF2D, PTPRJ, SLC38A1, ZC3H4, BAK1, PRP4K, TTC7A, LDLR, RASSF5, SH2D6, EEF1A1P5, GNAI2,
LARP1, FOXP1, BCL3, CNOT6L, KLF9, POU2F1, ACSF3, TGFBR2, CLCN7, AKAP13, FCHSD2, ITPKB, VMP1, SMAD3, HIVEP2, ST3GAL2, ARID1A, COQ8A, SAMSN1, PAN3, SKI, ST8SIA4, KLF6, BAZ1A, GRB2,
CXXC5, BCL11A, SMARCA2, ABHD2, CHST11, NSMCE1, RHBDF2, SH2B3, DTNB, LRRC37A2, SP100, ESYT2, ELF1, MN1, BCAS1, PTMA, TMSB4X, TXN2, IRF2, E2F3, MLLT1, DENND10, LRCH1, RREB1, HIPK2,
CASS4, BCL6, XBP1, SQOR, SORL1, UPB1, COTL1, GRAMD4, DENND10P1, MACROH2A1, GFI1, RUNX2, STK40, FAM78A, BAHCC1, ZDHHC7, TGIF1, BABAM2, RIN3, TNRC18, UPP1, HDAC4, HNRNPUL1, PIK3R1, ARAP1,
VAC14, GGT3P, RGCC, BAX, SGTA, UCK2, MPO, SULF2, IER2, PARVG, DENND3, HSH2D, PSMA6, PLEKHA2, ARHGAP22, CERK, ANP32CP, LRRC37A3, KDM6B, ANP32B, SCUBE1, STARD13, ZFP36L2, RAC2, SORCS2,
NT5E, DUSP10, ZMYND8, CAPRIN1, ST18, ACTN4, PIEZO1, ATG16L2, SP3, MTURN, MAP1LC3B, FRAT1, U2AF2, UHRF1, IL6R, INPP5D, MBD6, AKNA, ADARB2, HDGF, OSM, ARHGAP25, PRAM1, SRGN, PIK3IP1,
RNF220, TLE4, MORN3, PTK2B, ZNF608, MIDN, OTUD4, LIMS1, TNFAIP8, ANKRD11, MYO18A, DUSP2, CIITA, DENND5A, ZNF521, SPIDR, KCNK5, FOXN3, MCTP2, ZFP36L1, FMNL1, CDK6, DUSP1, DLGAP1, SLC9D1,
RARA, SPN, EEF1A1, CIC, SLC2A1, CCDC88C, UBASH3B, TNS3, MNT, ARHGAP18, HIVEP3, GRK2, PTGER2, CD44, KIAA0930, NEK6, SPTBN1, MTSS1, ARHGEF7, GGT2P, KCNN4, DENND4B, ERG, VAMP2, USPL1,
GGTLC2, LIMK2, ZBTB16, PACSIN2, TOB2, MYO1G, PPTC7, BCR, LDLRAD4, DPEP2, TBC1D2B, NUMB, CD34, DNMT3A, HDC, LSM4, ETV6, KDM5B, GNA12, APOBR, HPCAL1, LIMD1, PAG1, CD83, RCSD1,
SKIDA1, PGS1, AFAP1, PRKCH, MAML3, RFX1, CYTH1, BIK, ZNF217, ARHGDIB, ARHGEF2, INPPL1, EPS15L1, GSE1, MAP3K1, ARID3A, CYTIP, MAP1LC3B2, TBC1D1, RAB20, LMO2, RUNX1, SIPA1L3, ZBTB7A, CELF2,
UBALD2, MYO1F, DEDD2, OSBPL3, GGTLC1, CABIN1, RALGDS, NUCB2, PLXND1, SLC6A6, CNST, ARID1B, ST3GAL3, LRRC8A, NADK, RPL21, KLF7, STK24, MSI2, PTP4A1, TIMP2, FHL3, ADGRE5, CD74, VPS37B,
DYRK1A, ECPAS, MYH9, LRRFIP1, ZC3HAV1, CDKN2C, TRABD, ALCAM, ATP6V0C, SOX4, SSH2, TRIO, DIPK1B, NR4A2, MBP, ADGRE2, RTN4R, MCL1, CMIP, TK2, DNAJB1, GATD3, CD300LB, BANP, CD69,
CYTH4, TOM1, ZMIZ1, TPM4, CAPG, HK2, PTPN7, SDE2, EGFL7, FOXK2, RFX2, MAFK, LHFPL2, HNRNPU, WIPF1, PRKCB, MS4A7, RFX3, USP4, PIP5K1C, CMTM7, PXK, UBE2J1, MCM5, PLB1

Gene list: PMC9288051-13046 2022 2428 MOESM4 ESM.xlsx-Super Enhancers In AML2-OVERLAP GENES RUNX3
Study: PMC9288051
